Relations of Homo sapiens ADM2 in curated interaction databases, through Pathway Commons

ADM2 interacts with RHOU (BioGRID) [PMID 26598620].